Structure: footplate mesenchyme
Species: Mus musculus
Database: Alliance of Genome Resources curated wild-type expression
Identifier: EMAPA:17252
Parent terms: is a hindlimb bud mesenchyme; part of footplate
Aspect: anatomical structure

Genes expressed here (29):
- Aldh1a2 (aldehyde dehydrogenase family 1, subfamily A2): (TS19, RNA in situ) PMID:9106168
- Bmp4 (bone morphogenetic protein 4): (TS19, RNA in situ) PMID:18067586
- Col2a1 (collagen, type II, alpha 1): (TS19, RNA in situ) PMID:31874220
- Cpa2 (carboxypeptidase A2, pancreatic): (TS19, RNA in situ) PMID:30787437
- Dach1 (dachshund family transcription factor 1): (TS19, RNA in situ) PMID:9651501; (TS19, RNA in situ) PMID:10502110
- Dbx2 (developing brain homeobox 2): (TS19, RNA in situ) PMID:8798145
- Dcx (doublecortin): (TS19, knock-in reporter) PMID:21162077
- Dkk1 (dickkopf WNT signaling pathway inhibitor 1): (TS19, RNA in situ) PMID:23633963
- Dlx5 (distal-less homeobox 5): (TS19, knock-in reporter) PMID:23382810
- Grem1 (gremlin 1, DAN family BMP antagonist): (TS19, RNA in situ) PMID:23633963
- Hoxa13 (homeobox A13): (TS19, RNA in situ) PMID:9342041
- Hoxd12 (homeobox D12): (TS19, RNA in situ) PMID:9409670
- Hoxd13 (homeobox D13): (TS19, RNA in situ) PMID:30787437
- Irx1 (Iroquois homeobox 1): (TS19, RNA in situ) PMID:11520674
- Irx2 (Iroquois homeobox 2): (TS19, RNA in situ) PMID:11520674
- Mid1ip1 (Mid1 interacting protein 1 (gastrulation specific G12-like (zebrafish))): (TS19, RNA in situ) PMID:15070402
- Msx1 (msh homeobox 1): (TS19, RNA in situ) PMID:23633963; (TS19, knock-in reporter) PMID:23382810
- Msx2 (msh homeobox 2): (TS19, RNA in situ) PMID:23633963; (TS19, knock-in reporter) PMID:23382810
- Pitx1 (paired-like homeodomain transcription factor 1): (TS19, RNA in situ) PMID:9226452
- Ran (RAN, member RAS oncogene family): (TS19, RNA in situ) PMID:11900983
- Sall1 (spalt like transcription factor 1): (TS19, RNA in situ) PMID:11404093
- Shh (sonic hedgehog signaling molecule): (TS19, RNA in situ) PMID:10518490; (TS19, RNA in situ) PMID:23633963; 1 more
- Sox9 (SRY (sex determining region Y)-box 9): (TS19, RNA in situ) PMID:26685160; (TS19, RNA in situ) PMID:10518490
- Tbx2 (T-box 2): (TS19, RNA in situ) PMID:23633963; (TS19, knock-in reporter) PMID:23633963
- Tbx3 (T-box 3): (TS19, RNA in situ) PMID:23633963
- Wif1 (Wnt inhibitory factor 1): (TS19, RNA in situ) PMID:19185060
- Wnt11 (WNT family member 11): (TS19, RNA in situ) PMID:7547479
- Zfp503 (zinc finger protein 503): (TS19, RNA in situ) PMID:18351672
- Zic5 (zinc finger protein of the cerebellum 5): (TS19, RNA in situ) PMID:11044622
